adult olfactory receptor neuron Or42a
Drosophila melanogaster, FlyBase phenotype annotations (phenotypic class, or the anatomical structure affected)

Adult olfactory receptor neuron (ORN) that expresses Or42a (Benton et al., 2025). Its dendrite transduces signals from maxillary palp basiconic sensillum pb1 (Couto et al., 2005; Endo et al., 2007). It responds to esters and ketones (Benton et al., 2025). Its axon innervates antennal lobe glomerulus VM7 dorsal compartment, bilaterally (Benton et al., 2025). It expresses sNPF (Carlsson et al., 2010). It develops from an Nab precursor (Benton et al., 2025). There are approximately 15 of these cells on each side (Grabe et al., 2016; Benton et al., 2025).

Identifier: FBbt:00067042
Synonyms: adult odorant receptor neuron Or42a; adult ORN (Or42a); adult ORN Or42a; adult ORN pb1A; ORN_VM7d
Parent terms: is a adult antennal olfactory receptor neuron; is a maxillary palp olfactory receptor neuron; is a sNPF neuron; is a bilateral antennal lobe receptor neuron; is a adult neurosecretory neuron; is a adult peptidergic neuron

Genes whose perturbation gives this phenotype (8):
- drpr (draper): drpr<Δ5> (conditional) PMID:38643298
- acj6 (abnormal chemosensory jump 6): acj6<PG63> PMID:20371823; acj6<6> PMID:20371823
- nub (nubbin): nub<2> PMID:17220884
- psidin (phagocyte signaling impaired): psidin<1> (somatic clone) PMID:23152593; psidin<IG978> (somatic clone) PMID:23152593; psidin<55D4> (somatic clone) PMID:23152593
- Or42a (Odorant receptor 42a): Or42a<f04305> PMID:21217763
- pdm3 (pou domain motif 3): pdm3<f00828> PMID:18614681
- ham (hamlet): ham<1> (somatic clone) PMID:22197833
- Sema1a (Semaphorin 1a): Sema1a<k13702> (cell non-autonomous, somatic clone) PMID:17224402
